# JAK pathway signal transduction adaptor activity (GO:0008269)

Organism: Homo sapiens
Source: miEAA, GO Annotations indirect mature

microRNAs (161):
hsa-miR-106b-5p, hsa-miR-1207-5p, hsa-miR-122-5p, hsa-miR-1228-5p, hsa-miR-122b-5p, hsa-miR-124-3p, hsa-miR-1247-3p, hsa-miR-1258, hsa-miR-1265, hsa-miR-1266-3p, hsa-miR-1273h-3p, hsa-miR-1277-5p, hsa-miR-1303, hsa-miR-1304-3p, hsa-miR-1306-5p, hsa-miR-1321, hsa-miR-142-3p, hsa-miR-16-5p, hsa-miR-17-5p, hsa-miR-1827, hsa-miR-18a-5p, hsa-miR-18b-5p, hsa-miR-190a-3p, hsa-miR-193b-5p, hsa-miR-194-5p,
hsa-miR-197-3p, hsa-miR-20a-5p, hsa-miR-20b-5p, hsa-miR-2115-5p, hsa-miR-218-5p, hsa-miR-219b-3p, hsa-miR-2392, hsa-miR-2467-3p, hsa-miR-29a-3p, hsa-miR-302a-3p, hsa-miR-302b-3p, hsa-miR-302c-3p, hsa-miR-302d-3p, hsa-miR-302e, hsa-miR-302f, hsa-miR-30a-5p, hsa-miR-30b-5p, hsa-miR-30c-5p, hsa-miR-30d-5p, hsa-miR-30e-5p, hsa-miR-3120-5p, hsa-miR-3121-3p, hsa-miR-3123, hsa-miR-3166, hsa-miR-3176,
hsa-miR-3183, hsa-miR-3187-3p, hsa-miR-3190-5p, hsa-miR-342-3p, hsa-miR-34b-3p, hsa-miR-3652, hsa-miR-3664-5p, hsa-miR-3678-3p, hsa-miR-3714, hsa-miR-372-3p, hsa-miR-373-3p, hsa-miR-377-5p, hsa-miR-381-5p, hsa-miR-3910, hsa-miR-3919, hsa-miR-3922-3p, hsa-miR-3976, hsa-miR-410-3p, hsa-miR-411-5p, hsa-miR-424-5p, hsa-miR-4254, hsa-miR-4279, hsa-miR-4280, hsa-miR-4430, hsa-miR-4435,
hsa-miR-4453, hsa-miR-4510, hsa-miR-4522, hsa-miR-4537, hsa-miR-4538, hsa-miR-455-3p, hsa-miR-4649-3p, hsa-miR-4649-5p, hsa-miR-4701-5p, hsa-miR-4716-5p, hsa-miR-4722-5p, hsa-miR-4723-3p, hsa-miR-4735-3p, hsa-miR-4736, hsa-miR-4737, hsa-miR-4739, hsa-miR-4755-3p, hsa-miR-4756-5p, hsa-miR-4763-3p, hsa-miR-4771, hsa-miR-4772-3p, hsa-miR-4781-3p, hsa-miR-483-5p, hsa-miR-484, hsa-miR-498-5p,
hsa-miR-5011-5p, hsa-miR-504-3p, hsa-miR-506-3p, hsa-miR-513a-5p, hsa-miR-516a-3p, hsa-miR-516b-3p, hsa-miR-519a-3p, hsa-miR-519b-3p, hsa-miR-519c-3p, hsa-miR-519d-3p, hsa-miR-520a-3p, hsa-miR-520b-3p, hsa-miR-520c-3p, hsa-miR-520d-3p, hsa-miR-520e-3p, hsa-miR-548s, hsa-miR-5589-3p, hsa-miR-5690, hsa-miR-588, hsa-miR-603, hsa-miR-6083, hsa-miR-6086, hsa-miR-6127, hsa-miR-6129, hsa-miR-6130,
hsa-miR-6133, hsa-miR-615-5p, hsa-miR-618, hsa-miR-629-3p, hsa-miR-635, hsa-miR-636, hsa-miR-6499-3p, hsa-miR-651-3p, hsa-miR-651-5p, hsa-miR-6510-3p, hsa-miR-6516-5p, hsa-miR-655-5p, hsa-miR-660-3p, hsa-miR-665, hsa-miR-6720-3p, hsa-miR-6729-5p, hsa-miR-6730-5p, hsa-miR-6769b-3p, hsa-miR-6774-5p, hsa-miR-6808-5p, hsa-miR-6820-5p, hsa-miR-6832-5p, hsa-miR-6888-3p, hsa-miR-6890-3p, hsa-miR-6890-5p,
hsa-miR-6893-5p, hsa-miR-7-5p, hsa-miR-7111-3p, hsa-miR-7150, hsa-miR-7162-5p, hsa-miR-7704, hsa-miR-7977, hsa-miR-8485, hsa-miR-93-5p, hsa-miR-940, hsa-miR-98-5p
